# diol biosynthetic process

Organism: Mus musculus
Source: Gene Ontology annotations
Aspect: biological process
Evidence codes: IEA electronic annotation; ISO sequence orthology

The chemical reactions and pathways resulting in the formation of a diol, any alcohol containing two hydroxyl groups attached to saturated carbon atoms.

Genes annotated directly (1):
- Ephx1 (epoxide hydrolase 1, microsomal): involved in, ISO; IEA

Further genes annotated to more specific terms (23):
- Abca2 (ATP-binding cassette, sub-family A member 2)
- Acer1 (alkaline ceramidase 1)
- Acer2 (alkaline ceramidase 2)
- Acer3 (alkaline ceramidase 3)
- Agk (acylglycerol kinase)
- Asah1 (N-acylsphingosine amidohydrolase 1)
- Asah2 (N-acylsphingosine amidohydrolase 2)
- Dhfr (dihydrofolate reductase)
- Gba1 (glucosylceramidase beta 1)
- Gch1 (GTP cyclohydrolase 1)
- Gm6993 (predicted gene 6993)
- Pcbd1 (pterin 4 alpha carbinolamine dehydratase/dimerization cofactor of hepatocyte nuclear factor 1 alpha (TCF1) 1)
- Pcbd2 (pterin 4 alpha carbinolamine dehydratase/dimerization cofactor of hepatocyte nuclear factor 1 alpha (TCF1) 2)
- Pts (6-pyruvoyl-tetrahydropterin synthase)
- Qdpr (quinoid dihydropteridine reductase)
- Sphk1 (sphingosine kinase 1)
- Sphk2 (sphingosine kinase 2)
- Spr (sepiapterin reductase)
- Sptlc1 (serine palmitoyltransferase, long chain base subunit 1)
- Sptlc2 (serine palmitoyltransferase, long chain base subunit 2)
- Sptlc3 (serine palmitoyltransferase, long chain base subunit 3)
- Sptssa (serine palmitoyltransferase, small subunit A)
- Sptssb (serine palmitoyltransferase, small subunit B)

Identifier: GO:0034312
Synonyms: dihydric alcohol biosynthetic process; diol anabolism; diol biosynthesis; diol formation; diol synthesis
Parent terms: is a diol metabolic process; is a polyol biosynthetic process
Child terms with annotated genes: tetrahydrobiopterin biosynthetic process (7); sphinganine biosynthetic process (2); sphingosine biosynthetic process (16)
